15793299-TableB
Mus musculus, Enrichr library GeneSigDB

Study: PMID:15793299
Set type: gene signatures transcribed from tables of published papers
Resource: https://pubmed.ncbi.nlm.nih.gov/22110038/

Genes (23):
AC155844.1, AC079181.7, Igh-VJ558, AC160990.5, AC073589.1, Igkv8-30, AC158672.3, AC090843.7, AC073565.2, AC160473.4, Ighg1, AC171501.3, Jchain, AC074329.5, H2-DMb1, AC160990.6, AC073565.5, AC160985.5, Slpi, AC160990.2, AC073563.9, AI324046, AC140374.4
